Organism: Caenorhabditis elegans
Source: Gene Ontology annotations
Aspect: cellular component
Evidence codes: IDA direct assay

Genes annotated directly (3):
- efl-1 (E2F/DP family winged-helix DNA-binding domain-containing protein): part of, IDA PMID:11463372
- dpl-1 (Transcription factor dpl-1): part of, IDA PMID:11463372
- lin-35 (Retinoblastoma-like protein homolog lin-35): part of, IDA PMID:11463372

GO term: Rb-E2F complex
A multiprotein complex containing a heterodimeric E2F transcription factor and a Retinoblastoma (Rb) family member. This complex is capable of repressing transcription of E2F-regulated genes in order to regulate cell cycle progression.
Identifier: GO:0035189
Synonyms: retinoblastoma-E2F complex
Parent terms: is a RNA polymerase II transcription regulator complex
